# ischiocoxopodopatellar syndrome

Organism: Homo sapiens
Source: Alliance of Genome Resources disease annotations
Evidence codes: IAGP association of genotype and phenotype

A dysostosis characterized by hypoplasia or aplasia of the patellas and various anomalies of the pelvis and feet that has material basis in heterozygous mutation in the TBX4 gene on chromosome 17q23.2.

Associated genes (1):
- TBX4 (T-box transcription factor 4): implicated, IAGP

Identifier: DOID:0111382
Synonyms: congenital coxa vara, patella aplasia and tarsal synostosis; coxopodipatellar syndrome; coxo-podo-patellar syndrome; coxopodopatellar syndrome; ICPPS; ischiocoxopodopatellar syndrome with or without pulmonary arterial hypertension
Parent terms: is a autosomal dominant disease; is a synostosis; is a Coxa Vara
